KU-19-19
Homo sapiens, Harmonizome dataset COSMIC Cell Line Gene Mutation Profiles

disease: carcinoma, transitional cell (Cell Line Ontology, CLO_0007123)

Set type: cell line
Association: gene-cell line associations by mutation of gene in cell line
Measurement: gene mutation by data aggregation

Genes (589):
AASS, ABCA1, ABCC2, ABCC6, ABCD2, ABI1, ABL2, ACTL8, ACTL9, ACVRL1, ADAM21, ADAMTS5, ADAMTS9, ADGRB1, ADGRL3, ADHFE1, ADORA3, AFAP1L1, AFDN, AGFG1, AK1, AKAP7, AKT1, ALG12, ALMS1,
ANAPC5, ANGPTL5, ANKAR, ANKRD1, ANKRD12, ANKRD20A4P, ANKRD29, ANKRD31, ANKRD35, ANP32CP, APLN, ARHGAP21, ARHGEF12, ARHGEF15, ARID1A, ASB2, ASCC3, ASTN2, ATP6V1B1, BBS1, BCL6, BIN1, BLTP1, BLTP3A, BPIFB6,
BRWD1, C8G, CA1, CABIN1, CACNA1B, CADM1, CALML6, CAPN14, CBX4, CBY1, CC2D1B, CCDC12, CCDC137, CCDC144A, CCDC144BP, CCDC18, CCDC22, CCDC6, CCDC83, CDC42BPG, CDCA7, CDH13, CDK13, CDK5RAP2, CENPN,
CEP131, CEP170, CEP350, CEP95, CERS3, CERS5, CFAP144, CFAP43, CFAP44, CHD7, CHL1, CHRM3, CHRNG, CIITA, CILP2, CLK2, CLTCL1, CNIH2, CNNM1, CNNM3, CNOT12, CNOT3, CNP, CNTD1, CNTN4,
CNTNAP5, COL2A1, COL5A1, COQ8A, CPZ, CRHBP, CSRNP2, CTRB2, CTSF, CUL7, CUL9, CWC27, CYFIP2, DDX55, DEAF1, DENND2D, DHTKD1, DHX57, DIAPH1, DIPK1B, DISP1, DLGAP1, DMBT1, DMXL2, DNAH11,
DNASE1, DNMT1, DOCK1, DOCK4, DOCK6, DSC2, DSCAM, DSE, DTHD1, DUOX1, DUS3L, DUSP18, EARS2, EBNA1BP2, EFHB, EFHD1, EMX2, ENPP3, ENPP4, ENPP6, EP300, EP400, EPN2, EPS8L2, ESCO1,
EXD3, FAM162B, FAM186B, FARS2, FAT4, FBN2, FBXL6, FBXO36, FBXW8, FCHSD2, FCRL3, FCRLB, FEM1C, FER1L6, FIG4, FILIP1, FKBP8, FLG, FMN2, FNTB, FOCAD, FOXP1, FRAS1, FTCD, FUT3,
G3BP1, GABRR1, GAD2, GAL3ST1, GDF9, GEMIN4, GFM1, GIMAP8, GIPR, GLB1, GOLGA4, GPBAR1, GPLD1, GPRC5B, GPX6, GREB1L, GRIN2A, GSR, GSTM5, GUCY2C, GUF1, GYPC, GYS1, H19, H2AC8,
H2BC21, HDAC5, HDAC7, HEATR5A, HELZ, HERC2, HERC4, HIVEP1, HIVEP2, HIVEP3, HLA-C, HLA-DOA, HOXB3, HRC, HRH2, HTR1D, HTRA3, HYAL1, HYDIN, IBTK, ICE1, IDH2, IER2, IFT57, IFT88,
IGF2R, IGSF9B, IKZF4, IL6ST, ILF2, INTS10, INTU, IRF2BPL, IRX1, ITGA7, ITIH4, JAKMIP2, JMJD1C, KAT6A, KCNA3, KCNH5, KCNK10, KDM3A, KDM6A, KIAA1958, KIF26A, KIF6, KLHDC4, KMT2C, KMT2D,
KRT15, KRT23, KRT8, KRT86, KRTAP10-6, KRTAP10-9, KTN1, LAMA4, LAMA5, LILRA6, LLPH, LMF1, LRP6, LRRC15, LRRC45, LRRC61, LTB, LY75, LYPLAL1, MAB21L3, MACF1, MACO1, MAMDC4, MAP1A, MAPDA,
MAPK8IP1, MARCHF3, MARK1, MASP2, MBNL2, MCPH1, MDGA2, MEAK7, MED28, METTL6, MEX3B, MEX3D, MGA, MIA3, MICAL2, MICU1, MINK1, MIOS, MMP14, MMP25, MMP9, MRC2, MROH2B, MRPL38, MST1,
MTPAP, MTRF1, MTSS2, MUC16, MUC17, MUC4, MUC6, MUCL3, MUS81, MYBPC3, MYH14, MYL5, MYLK, MYOZ2, MYT1L, NACAD, NANOGP1, NBAS, NCOA1, NDUFA10, NDUFB7, NDUFC2, NF1, NIN, NIPBL,
NLRP7, NMBR, NOX4, NPAT, NR0B2, NRAS, NUBP2, NUP107, NUP155, NUP205, NUP37, NUP93, NVL, NYNRIN, OBI1, ODAD2, ODF2L, OR10K2, OR10W1, OR1L4, OR2A25, OR2AE1, OR2AT4, OR2D3, OR2L1P,
OR2T11, OR2T2, OR4D1, OR5I1, OR5W2, OR6N2, OR7D2, OR7D4, OXCT2, PAH, PARK7, PASK, PAX7, PCDH17, PCDH9, PCDHA2, PCDHA4, PCDHB10, PCNX1, PCYOX1L, PDCD11, PDE3B, PDE4A, PDE4DIP, PEAK1,
PELP1, PEX6, PGBD2, PGLYRP2, PGM5, PHC1, PIGF, PITPNM3, PKD1L2, PKD2L1, PKP4, PLA2R1, PLEC, PLEKHA6, PLRG1, PLXDC1, PLXNB1, PNLIPRP1, POLA2, POLE, POLR2B, POLR3D, POPDC1, POTEC, POU5F1,
PPFIA2, PPIL2, PPIP5K2, PPP1R15A, PPP1R3C, PRAMEF1, PRAMEF11, PRDM10, PRDM15, PRDM16, PRKDC, PROX2, PRPH, PRR16, PRRC2A, PRRT3, PRSS38, PSG8, PSMA5, PSMC2, PSMD5, PTGFRN, PTGR1, PTK2, PXN,
PYGM, RAB23, RAB31, RAD54L, RALGAPA2, RAPSN, RASAL1, RBBP5, RBM23, RCC1, REPS1, RET, RGL3, RGPD6, RGPD8, RHBG, RIPOR3, RMDN3, RNF11, RNF157, RNF213, RNF216, ROBO2, RPH3AL, RPIA,
RPL26L1, RPLP2, RPS6KL1, RREB1, RSPH14, RTKN2, RTL1, RYR1, RYR2, SAAL1, SACK1G, SASH1, SBF2, SCFD2, SDC2, SDK1, SDK2, SEC16A, SECISBP2L, SEMA3B, SEMA4F, SETD6, SETDB1, SH3TC1, SHANK1,
SIGLEC16, SIK3, SIX4, SLC22A8, SLC25A31, SLC35B2, SLC37A3, SLCO4C1, SMAD9, SMPD3, SNX13, SOCS6, SPATA21, SPATA6L, SPECC1, SPEF2, SPICE1, SPTA1, SPTAN1, SPTBN2, STAC2, STXBP2, STYXL2, SUSD6, SVEP1,
SYMPK, SYNE2, SYNPO2, TAB2, TACC2, TAS2R30, TAS2R40, TAS2R8, TBC1D31, TBC1D9B, TBX5, TCF25, TCN1, TCP10L2, TCTN2, TCTN3, TECR, TFEB, TIGD3, TM4SF1, TMEM232, TMEM255A, TMUB2, TNC, TRAP1,
TRAPPC8, TRIM48, TRIM51, TRIM71, TRIO, TRPM8, TRUB2, TTBK2, TTC14, TTN, TUBE1, TUT7, U2AF2, UBA6, UBE2E1, UBE2S, UBE2T, UBFD1, UGGT1, UGT2B4, ULK1, ULK4, UMODL1, UNC80, URB1,
USP43, USP48, VASH2, VCP, VEGFB, VIPR1, VIRMA, VNN2, VSIG10, VWA1, VWA3B, WDR33, WDR36, WDR37, WDR90, WIPF2, WWOX, XPO6, ZBTB16, ZBTB6, ZBTB7A, ZCCHC7, ZNF23, ZNF234, ZNF318,
ZNF319, ZNF337, ZNF462, ZNF546, ZNF624, ZNF658, ZNF676, ZNF732, ZNF776, ZNF790, ZNF839, ZNF93, ZP4, ZW10
